Organism: Homo sapiens
Source: Enrichr library Rare Diseases AutoRIF ARCHS4 Predictions
Set type: genes associated with a disease
Resource: https://amp.pharm.mssm.edu/geneshot/

Genes (200):
ABCD1, ACP2, ACP5, ADA2, ADORA2A, ADPRH, AMPD3, ANPEP, ANXA11, ARAP1, ARHGAP31, ARHGEF11, ARHGEF2, BCL3, C1QA, C1QC, C3AR1, CAPG, CAPZB, CCR1, CCR5, CCRL2, CD14, CD163, CD274,
CD4, CD40, CD68, CEBPB, CH507-9B2.1, CHMP4B, CLCN7, CREG1, CSF1R, CTDSP1, CTSA, CTSB, CTSD, CTSH, CTSZ, CXCL16, CYBA, CYTH1, DHX58, DNM2, DRAM1, EFHD2, EHBP1L1, EHD1, ELF4,
ELL, EMILIN2, FCER1G, FCGRT, FLVCR2, FOLR2, FOSL2, FTL, FURIN, GAA, GAK, GBP2, GM2A, GNAI2, GPR84, GRAMD1A, GRINA, GRN, H6PD, HCK, HELZ2, HEXB, HLA-A, HLA-DPB1, HLA-DRB1,
ICAM1, IER3, IFI30, IFNGR2, IL10RA, IL13RA1, IL1RN, IL4R, IRF5, ISY1-RAB43, KCNQ1, KHNYN, LAMP1, LAP3, LAPTM5, LGALS9, LGMN, LILRB1, LILRB2, LILRB4, LILRB5, LITAF, LRP10, MAN2B1, MAPKAPK2,
METRNL, MGAT1, MINK1, MMP19, MOB3C, MSC, MVP, MYO9B, NFKB1, NFKB2, NFKBIE, NINJ1, NIPAL4, NOD2, NPC2, NPL, NUCB1, OGFR, OSCAR, PARP10, PARP12, PFKFB3, PIK3R5, PILRA, PIM3,
PLAUR, PLEKHM2, PLEKHO1, PLEKHO2, PML, PNPLA6, PPARD, PPP1R18, PRKCD, PSAP, PTPN1, RAB20, RAB35, RAB5C, RAB7B, RAPGEF1, RASSF4, RELB, RHOG, RIPK1, RNF19B, RPS6KA1, SBNO2, SDF4, SECTM1,
SELENOP, SH3BP1, SIGLEC1, SIGLEC9, SIRPA, SLAMF7, SLC15A3, SLC43A2, SOCS3, SPHK1, SPI1, SPSB1, SQOR, SRC, STAB1, STAT6, STK40, STX11, STXBP2, TAP1, TBC1D2B, TCIRG1, TEP1, TGOLN2, TICAM1,
TLN1, TLR2, TMBIM1, TMEM127, TNFAIP2, TNFRSF14, TNFRSF1A, TNFRSF1B, TNIP1, TOM1, TPCN1, TPP1, TRAF1, TRIM25, TRIP10, TYMP, TYROBP, UNC93B1, VASP, VSIG4, WDR1, WDR81, ZC3H12A, ZDHHC5, ZNF710

Gene set: Ocular cicatricial pemphigoid
